# Per2 (period circadian clock 2)

Organism: Mus musculus
Source: RegNetwork

Targets (35):
Nr1d1, Dbp, Bhlhe41, Ucp2, Csnk1e, Rbx1-ps, Cry2, Nono, Usp2, Ubc, Per3, Clock, Csnk1d, Npas2, Nr1d2, Kmt2a, Cyp2e1, Foxp1, Per1, Skp1, Sirt1, Rbx1, Timeless, Opn4, Cul1,
Gtf2a1, Nfil3, Cry1, Bmal1, Per2, Fbxw11, Sfpq, Sin3a, Btrc, Med16
